# (4S)-4-hydroxy-2-oxoglutarate aldolase activity

Organism: Pseudomonas aeruginosa PAO1
Source: Gene Ontology annotations
Aspect: molecular function
Evidence codes: IBA biological aspect of ancestor

Catalysis of the reaction:(4S)-4-hydroxy-2-oxoglutarate = pyruvate + glyoxylate. Specific for the (4S) enantiomer of 4-hydroxy-2-oxoglutarate.

Genes annotated directly (2):
- PA3131 (aldolase): enables, IBA
- PA3181 (2-dehydro-3-deoxy-phosphogluconate aldolase): enables, IBA

Identifier: GO:0106009
Parent terms: is a oxo-acid-lyase activity
